hemidesmosome
Rattus norvegicus, Gene Ontology annotations

A cell-substrate junction (attachment structure) found in epithelial cells that links intermediate filaments to extracellular matrices via transmembrane complexes. In vertebrates, hemidesmosomes mediate contact between the basal side of epithelial cells and the basal lamina. In C. elegans, hemidesmosomes connect epithelial cells to distinct extracellular matrices on both the apical and basal cell surfaces.

Identifier: GO:0030056
Parent terms: is a cell-substrate junction
Aspect: cellular component
Evidence codes: IBA biological aspect of ancestor; IDA direct assay; IEA electronic annotation; ISO sequence orthology; ISS sequence or structural similarity

Genes annotated directly (6):
- Actr3 (actin related protein 3): located in, IDA PMID:15093736
- Dst (dystonin): is active in, IBA | located in, IEA; ISO
- Itga6 (integrin subunit alpha 6): located in, ISO
- Itgb1 (integrin subunit beta 1): located in, IDA PMID:18579774
- Lama3 (laminin subunit alpha 3): located in, IDA PMID:8923212
- Plec (plectin): is active in, IBA; ISO | located in, ISS; IEA; ISO

Genes annotated directly: located in, IEA; ISO (4):
Eppk1, Erbin, Col17a1, Itgb4
